# intracellular sterol transport

Organism: Rattus norvegicus
Source: Gene Ontology annotations
Aspect: biological process
Evidence codes: IBA biological aspect of ancestor; IEA electronic annotation; ISO sequence orthology

The directed movement of sterols within cells.

Genes annotated directly (3):
- Arv1 (ARV1 fatty acid homeostasis modulator): involved in, IEA
- Gramd1a (GRAM domain containing 1A): involved in, IBA
- Npc2 (NPC intracellular cholesterol transporter 2): involved in, IEA; ISO

Further genes annotated to more specific terms (31):
- Abca1 (ATP binding cassette subfamily A member 1)
- Abcg1 (ATP binding cassette subfamily G member 1)
- Arl8b (ARF like GTPase 8B)
- Dctn1 (dynactin subunit 1)
- Gramd1b (GRAM domain containing 1B)
- Gramd1c (GRAM domain containing 1C)
- Ldlr (low density lipoprotein receptor)
- Ldlrap1 (low density lipoprotein receptor adaptor protein 1)
- Lrp6 (LDL receptor related protein 6)
- Npc1 (NPC intracellular cholesterol transporter 1)
- Osbp (oxysterol binding protein)
- Osbpl1a (oxysterol binding protein-like 1A)
- Osbpl2 (oxysterol binding protein-like 2)
- Pip4k2a (phosphatidylinositol-5-phosphate 4-kinase type 2 alpha)
- Rab11a (RAB11a, member RAS oncogene family)
- Rab7a (RAB7A, member RAS oncogene family)
- Relch (RAB11 binding and LisH domain, coiled-coil and HEAT repeat containing)
- Rilp (Rab interacting lysosomal protein)
- Scp2 (sterol carrier protein 2)
- Serac1 (serine active site containing 1)
- Snord60 (small nucleolar RNA, C/D box 60)
- Star (steroidogenic acute regulatory protein)
- Stard4 (StAR-related lipid transfer domain containing 4)
- Syt7 (synaptotagmin 7)
- Tpcn2 (two pore segment channel 2)
- Tspo2 (translocator protein 2)
- Vps4a (vacuolar protein sorting 4 homolog A)
- Vps51 (VPS51 subunit of GARP complex)
- Vps52 (VPS52 subunit of GARP complex)
- Vps53 (VPS53 subunit of GARP complex)
- Vps54 (VPS54 subunit of GARP complex)

Identifier: GO:0032366
Parent terms: is a sterol transport; is a intracellular lipid transport
Child terms with annotated genes: intracellular cholesterol transport (33)
